rDNA heterochromatin formation
Dictyostelium discoideum, Gene Ontology annotations

The formation of heterochromatin at ribosomal DNA, characterized by the modified histone H3K9me3.

Identifier: GO:0000183
Synonyms: rDNA heterochromatin assembly
Parent terms: is a facultative heterochromatin formation; part of nucleolar chromatin organization
Aspect: biological process
Evidence codes: IBA biological aspect of ancestor; ISS sequence or structural similarity

Genes annotated directly (3):
- DDB_G0292960 (hypothetical protein): involved in, ISS; IBA
- sir2A (NAD(+)-dependent deacetylase, silent information regulator protein family protein): involved in, IBA
- sir2C (NAD(+)-dependent deacetylase, silent information regulator protein family protein): involved in, IBA
